GO term: clustering of voltage-gated potassium channels
Species: Homo sapiens
Database: Gene Ontology annotations
Description: The process in which voltage-gated potassium channels become localized together in high densities. In animals, voltage-gated potassium (Kv) channels are clustered beneath the myelin sheath in regions immediately adjacent to paranodes, called juxtaparanodes, and along the inner mesaxon within the internode.
Identifier: GO:0045163
Synonyms: clustering of voltage gated potassium channels; clustering of voltage-dependent potassium channels; Kv channel clustering; voltage-gated potassium channel clustering
Parent terms: is a neuronal ion channel clustering
Aspect: biological process
Evidence codes: IDA direct assay; IEA electronic annotation; ISS sequence or structural similarity

Genes annotated directly (5):
- CNTNAP2 (contactin associated protein 2): involved in, ISS
- KCNIP2 (potassium voltage-gated channel interacting protein 2): involved in, IDA PMID:11287421; IEA
- KCNB1 (potassium voltage-gated channel subfamily B member 1): involved in, IEA
- CNTN2 (contactin 2): involved in, ISS; IEA
- DLG2 (discs large MAGUK scaffold protein 2): involved in, IEA
